acetaminophen
Homo sapiens, Harmonizome dataset GeneRIF Biological Term Annotations

Set type: biological term
Association: gene-biological term associations from literature-supported statements describing functions of genes
Measurement: association by literature curation

Genes (14):
MAPK3 NFE2L2 CYP2E1 GSTT1 TLR4 PTGS2 CYP3A4 PTPN1 MAPK1 NR1I3 ABCG2 CD44 UGT1A ABCB1
